Organism: Homo sapiens
Source: Harmonizome dataset Reactome Pathways 2024
Set type: pathway
Association: protein-pathway associations from curated pathways
Measurement: association by literature curation

Genes (42):
- ADRA1A (adrenoceptor alpha 1A)
- ADRA1B (adrenoceptor alpha 1B)
- ADRA1D (adrenoceptor alpha 1D)
- ADRA2A (adrenoceptor alpha 2A)
- ADRA2B (adrenoceptor alpha 2B)
- ADRA2C (adrenoceptor alpha 2C)
- ADRB1 (adrenoceptor beta 1)
- ADRB2 (adrenoceptor beta 2)
- ADRB3 (adrenoceptor beta 3)
- CHRM1 (cholinergic receptor muscarinic 1)
- CHRM2 (cholinergic receptor muscarinic 2)
- CHRM3 (cholinergic receptor muscarinic 3)
- CHRM4 (cholinergic receptor muscarinic 4)
- CHRM5 (cholinergic receptor muscarinic 5)
- DRD1 (dopamine receptor D1)
- DRD2 (dopamine receptor D2)
- DRD3 (dopamine receptor D3)
- DRD4 (dopamine receptor D4)
- DRD5 (dopamine receptor D5)
- GPR143 (G protein-coupled receptor 143)
- HRH1 (histamine receptor H1)
- HRH2 (histamine receptor H2)
- HRH3 (histamine receptor H3)
- HRH4 (histamine receptor H4)
- HTR1A (5-hydroxytryptamine receptor 1A)
- HTR1B (5-hydroxytryptamine receptor 1B)
- HTR1D (5-hydroxytryptamine receptor 1D)
- HTR1E (5-hydroxytryptamine receptor 1E)
- HTR1F (5-hydroxytryptamine receptor 1F)
- HTR2A (5-hydroxytryptamine receptor 2A)
- HTR2B (5-hydroxytryptamine receptor 2B)
- HTR2C (5-hydroxytryptamine receptor 2C)
- HTR4 (5-hydroxytryptamine receptor 4)
- HTR5A (5-hydroxytryptamine receptor 5A)
- HTR6 (5-hydroxytryptamine receptor 6)
- HTR7 (5-hydroxytryptamine receptor 7)
- TAAR1 (trace amine associated receptor 1)
- TAAR2 (trace amine associated receptor 2)
- TAAR5 (trace amine associated receptor 5)
- TAAR6 (trace amine associated receptor 6)
- TAAR8 (trace amine associated receptor 8)
- TAAR9 (trace amine associated receptor 9)

Gene set: Amine ligand-binding receptors
Link: https://reactome.org/PathwayBrowser/#/R-HSA-375280
